Transcription factor: ISL1 (ISL LIM homeobox 1)
Species: Homo sapiens
Database: ChEA3 tissue library, heart
Content: genes co-expressed with the factor in samples of this tissue

Co-expressed genes (300):
FOLR1, TAC3, LYPD6, FAM89A, NKX3-1, OTX1, RUBCNL, PRDM1, ZBTB39, CBLN2, WFDC2, SKA1, EDARADD, RAD51AP1, PRSS1, BTF3L4, ITLN2, RIPPLY3, INSM1, FZD5, ENO1P2, CSNK2A2, SYT10, LRRN1, RP11-129B9.1,
GPR19, CTC-359D24.3, PRIM1, NRP2, STOX1, BPIFA1, PGLYRP4, NUCLEOLINP1, GPR50, CCKBR, PSTPIP2, DUSP6, SALL1, CACNG4, BMPER, CDC6, PLPPR5, KRT18, NPAS4, RRM2, SENP1, LYPD6B, CIT, GRHL2, PAQR8,
KIF24, AFF2, NOL4, SLC10A4, GATA3, RP11-501C14.7, RIMS2, ZFHX2, TOX3, CCDC34, CAPN13, MINAR1, EPHB2, UGT3A2, ADAMTS18, ATP6V0A2, RPS3AP34, BNIP3P27, HIC2, SLC2A3, PROM1, RSL24D1P8, HJURP, LSM12P1, FGD6,
DRC2, ZSWIM6, H2AZ1, OVOL2, AC009014.3, JTBP1, TRIM71, NEMP1, AP000563.2, FLRT3, RP11-107F6.4, RAN, GINS1, NCAPH, RFC5, NOS1AP, SLC39A2, DCLRE1B, UGT3A1, GPR179, CHRNB4, TXNP5, DTL, ZNF280B, ZC4H2,
FSHR, GLI2, SRSF3, CTC-421K24.1, ACRV1, ZNF695, NUP50, RFWD3, TCF7L2, CPAP, BRAP, KLF3P1, DGKK, TET3, SGPL1, GGT3P, KCNH5, TBL1Y, ZNF93, RP11-8P13.1, CXCR4, HMGXB4, AGKP1, LRRC4, GINS2,
SKP2, EZH2, NR6A1, ACTL8, RFC3, RPS3AP43, FOXA1, CGN, ARHGAP19-SLIT1, CASP2, RIOK1, PRSS3P2, SLC6A2, CHEK1, RP11-8H2.1, USP42, LRIG3, ST8SIA3, ALX1, AMER3, ENPP7P5, KIF4A, RPS6P25, RP11-551G24.2, LEF1,
PABPC1P1, HNF1B, KCNK10, MCM10, NPY, SLC25A17, POLE, HASPIN, ESPL1, RPL36AP15, MIS18A, MND1, SRSF7, VN1R81P, AUNIP, AHCYL1, H2AC16, RPL6, CDCA7, NCAPD2P1, CSRP2, HACD3, CTCF, SLC17A8, TPM3P9,
HNRNPD, EXO1, TIMELESS, ZNF92, RP11-627K11.3, EMC3-AS1, APELA, CTH, RSL24D1P3, RAB25, SPDL1, CSE1L, RP11-175P13.3, RP11-62J1.3, LAMA1, CHST11, UMPS, BMP4, ALG8, ST8SIA2, PRKD1, INHBE, RDH12, RP11-161H23.10, NEO1,
CEP72, MASTL, FIRRM, ARL4C, IGDCC3, XKR5, NIPAL4, CCDC59, CMTM8, COL2A1, ZNF415P1, FBXO5, CHAF1B, MCM8, SLBP, TTLL4, CBX5, TMEM97, AJUBA, LRRTM1, ATP5MFP6, IHH, DUSP12, MAGOHB, SRRM1,
RP11-487I5.4, FANCD2, RP11-567G24.1, NETO2, SMARCC1, OTX2, HHEX, RP5-864K19.6, EXOSC8, NKX2-3, ZNF608, TBX4, SLC16A9, RP11-357G3.2, RAD51, P3H2, SLC35B4, RP11-533K9.3, YWHAE, MARVELD2, C1orf226, TIAM2, RP11-603J24.9, DDIAS, SRSF12,
CDC25A, DEPDC1B, POLD3, CCDC77, RP11-792A8.3, PAICS, ZNF571, GLI3, SCAF4, RP11-589M4.4, CTTNBP2, FERMT1, SINHCAF, ZNF85, RNFT2, CPN1, PNN, ESRP1, RP11-330L19.2, PABPC1, BRPF3, HMGA2, ODC1, NRXN3, UBE2R2,
NUP214, AIM2, CDK4, SSBP3, ANKRD61, STIL, KDM6A, VIL1, SKA3, PSPC1, RP4-800M22.2, HELLS, YTHDF1, RCN2, DDX18, SETP10, CLDN2, PRR11, JADE3, DCLK3, CDC45, CSPP1, RP11-95J11.1, ABCB11, ZNF195
